complement component C5a receptor activity (GO:0004878)
Homo sapiens, miEAA, GO Annotations indirect mature

microRNAs (45):
hsa-miR-1227-3p hsa-miR-1827 hsa-miR-26b-5p hsa-miR-335-5p hsa-miR-3613-3p hsa-miR-3664-3p hsa-miR-371a-5p hsa-miR-371b-5p hsa-miR-372-5p hsa-miR-373-5p hsa-miR-3929 hsa-miR-4252 hsa-miR-4433a-3p hsa-miR-4478 hsa-miR-4486 hsa-miR-4537 hsa-miR-4649-3p hsa-miR-4649-5p hsa-miR-4680-5p hsa-miR-4695-5p hsa-miR-4722-5p hsa-miR-4768-3p hsa-miR-4793-3p hsa-miR-485-5p hsa-miR-508-5p
hsa-miR-510-5p hsa-miR-512-5p hsa-miR-5186 hsa-miR-550b-2-5p hsa-miR-5692a hsa-miR-616-5p hsa-miR-6512-3p hsa-miR-661 hsa-miR-665 hsa-miR-6720-5p hsa-miR-6729-5p hsa-miR-6808-5p hsa-miR-6849-3p hsa-miR-6884-5p hsa-miR-6893-5p hsa-miR-7160-5p hsa-miR-766-3p hsa-miR-7703 hsa-miR-939-3p hsa-miR-940
